# PMC9279158-41588 2022 1100 MOESM3 ESM.xlsx-Supplementary Table 8-Gregorieff YAP UP

Organism: Homo sapiens
Source: Enrichr library Rummagene signatures
Set type: gene sets mined from supplementary tables of open-access papers
Resource: https://rummagene.com/

Labelled up (1217):
ABCC1, ABCC2, ABCC3, ABCC5, ABCG2, ABHD12, ABHD14A, ABHD14B, ABHD2, ABI3, ABL1, ABL2, ABLIM1, ACOT9, ACOX2, ACRBP, ACSL1, ACTA1, ACTB, ACTG1, ACTN1, ACTN4, ADA, ADAM8, ADAMTS15,
ADAMTSL4, ADK, ADM, ADM2, AFDN, AGPAT4, AGPS, AGRN, AGT, AGTPBP1, AHCY, AHNAK, AHNAK2, AJUBA, AK4, AK4P3, AKAP13, AKAP5, ALCAM, ALDH18A1, ALDH1L2, ALDH3A2, ALG6, ALOX5, ALPG,
ALPI, ALPP, ALS2CL, AMACR, AMBP, AMER1, AMOTL1, AMOTL2, AMPD3, ANGPTL6, ANKRD35, ANLN, ANO1, ANO9, ANXA1, ANXA13, ANXA2, ANXA2P2, ANXA3, ANXA5, ANXA7, ANXA8, ANXA8L1, AP1S2, AP1S3,
APCDD1, APLP1, AQP3, ARC, AREG, ARF4, ARHGAP21, ARHGAP22, ARHGAP23, ARHGAP29, ARHGAP40, ARHGEF17, ARHGEF18, ARHGEF26, ARHGEF5, ARID3A, ARID5A, ARL4C, ARL6IP5, ARL8A, ARMCX1, ARNT2, ARSB, ASAH1, ASAP1,
ASCC3, ASNS, ASPH, ATF3, ATF5, ATF7IP, ATG16L2, ATG9B, ATP10B, ATP11A, ATP1B1, ATP2B1, ATP6AP2, ATP6V0E2, ATP7B, ATP8A1, ATXN10, AVPI1, B2M, B4GALT1, BAIAP2, BAIAP2L2, BARX2, BASP1, BAZ1A,
BCAM, BCAR1, BCKDHA, BCL11A, BCL11B, BCL2, BCL2L1, BCL2L15, BCL3, BCL7A, BCOR, BET1, BEX1, BEX2, BEX3, BHLHA15, BICD1, BICD2, BICDL1, BLNK, BMP2, BMP8A, BMP8B, BPGM, BPNT1,
BRCA2, BTC, BTG2, BTN1A1, BUB1B-PAK6, C8G, CACNB3, CALCA, CAMK1, CAMSAP2, CAPG, CAPN12, CAPN13, CAPN2, CAPN5, CASP1, CASP3, CASTOR2, CASTOR3P, CAV2, CAVIN1, CAVIN3, CBFA2T3, CBX7, CBX8,
CCDC112, CCDC120, CCDC28A, CCDC68, CCDC85B, CCL20, CCN1, CCN2, CCND1, CCNG2, CCNJL, CD276, CD2AP, CD38, CD55, CDC42EP3, CDC42SE2, CDC73, CDCA7L, CDH16, CDIPT, CDKL5, CDKN1A, CDKN1C, CDON,
CDX1, CEBPA, CEMIP2, CENPP, CEP68, CEP78, CFAP36, CFL2, CFTR, CGN, CGNL1, CHAC1, CHGB, CHKA, CHMP2B, CHRM3, CHRNB1, CHST11, CHST4, CIDEC, CISH, CLCF1, CLDN4, CLIC1, CLIC3,
CLIC4, CLIP1, CLN8, CLTB, CLU, CLYBL, CMC1, CMPK2, CNEP1R1, CNKSR1, CNN2, CNOT12, COQ10B, COX7A2, COX7A2P2, COX7B, CRIM1, CRIP2, CRLF3, CRYAB, CRYBG2, CRYM, CRYZ, CSF2RA, CSGALNACT2,
CSRNP1, CTBS, CTNNA1, CTNNAL1, CTSA, CTSL, CTSV, CUEDC1, CWH43, CXCL10, CXCL16, CXXC5, CYB5D2, CYP1A1, CYP2W1, CYP4B1, D2HGDH, DAB1, DBNDD2, DCBLD2, DCXR, DDAH1, DDAH2, DDHD1, DDIT3,
DDX60, DECR1, DENND2C, DENND5A, DENND6B, DEPTOR, DERL3, DGAT1, DGAT2, DGKA, DHCR7, DHRS1, DHRS11, DHX58, DLK2, DNAH2, DNAJC5, DNM1, DOCK11, DOK2, DOK7, DRC4, DSG2, DSP, DST,
DTNB, DUSP1, DUSP10, DUSP14, DUSP18, DUSP3, DUSP4, DUSP5, DUSP6, DUSP8, DUSP9, DYNLT2B, DYRK1B, ECEL1, EDN1, EDN3, EFHD2, EGFR, EGR1, EHD1, EHD2, EHF, EID2, EIF2S2, EIF4E3,
EIF4EBP1, EML2, EMP1, EMP2, EMP3, ENDOD1, ENO3, ENPP3, ENTPD7, ENTPD8, ENTREP1, EPDR1, EPHA2, EPHA4, EPHB2, EPHB4, EPN3, ERCC1, EREG, ERN1, ERO1B, ERRFI1, ESYT1, ESYT2, EZR,
F11R, F2RL1, F3, FAABTP, FABP3, FABP5, FABP5P3, FADS2, FADS3, FAHD2A, FAHD2B, FAM107B, FAM3D, FAM43A, FAR1, FAS, FBXL20, FBXO24, FBXO48, FBXO6, FBXW4, FCHSD2, FERMT1, FEZ2, FGD3,
FGFR3, FGFRL1, FHIP1A, FHIT, FKBP9, FLNA, FLNB, FLOT2, FLRT3, FLT3LG, FLVCR2, FOS, FOSL1, FOSL2, FOXO4, FRMD4B, FRYL, FSD1L, FUCA1, FUT1, FUT8, FZD6, FZD7, FZD9, GADD45A,
GADD45B, GAREM1, GAS2L3, GCAT, GCDH, GCH1, GCNT1, GDE1, GDF15, GGT7, GGTA1, GIMAP1, GJB3, GJB4, GLA, GLB1L, GLCCI1, GLIPR1, GLIS2, GMDS, GML, GNB5, GNGT2, GOLM1, GOLT1A,
GPAM, GPER1, GPLD1, GPRC5A, GPT2, GRAMD1C, GRB10, GRB7, GRK5, GSDMD, GSN, GSTA1, GSTA2, GSTA3, GSTA5, GTPBP2, GUCA2A, GYS1, H1-4, H2BC11, H3C13, H3C14, H3C15, H4C1, H4C11,
H4C12, H4C13, H4C14, H4C15, H4C16, H4C2, H4C3, H4C4, H4C5, H4C6, H4C8, H4C9, H6PD, HACD3, HBEGF, HCK, HDAC7, HDDC2, HERC6, HIC2, HIVEP2, HK1, HK2, HLCS, HMOX1,
HPCAL1, HPCAL4, HPSE, HS3ST1, HSD17B2, HSH2D, HSPA1A, HSPA1B, HSPA5, HSPBAP1, ID1, ID2, ID3, IDH1, IER3, IER5, IFI27, IFI27L1, IFI27L2, IFI30, IFIT1, IFIT1B, IFIT2, IFIT3, IFITM2,
IFITM3, IFNGR1, IFNLR1, IFRD1, IFT81, IGF1R, IGSF9, IKBIP, IL17RB, IL1RN, IL33, IL3RA, IL4I1, ILDR1, ILDR2, IMPACT, IMPDH1, INF2, INPP5J, INSIG1, INSL3, IRF7, ISG15, ISG20, ISX,
ITGAM, ITGAV, ITGB4, ITGB6, ITPRIPL2, JAG2, JAKMIP1, JDP2, JUN, JUNB, JUND, KANK2, KAZN, KCTD10, KCTD11, KCTD3, KCTD9, KDM3B, KDSR, KIF3A, KIFC3, KLF4, KLF6, KLHDC9, KLHL13,
KLHL17, KLHL8, KLRG2, KREMEN2, KRT14, KRT16, KRT17, KRT18, KRT19, KRT23, KRT7, KRT8, KRT80, KRT9, KYAT1, LAMA3, LAMA5, LAMB2, LAMB3, LAMC1, LAMC2, LARGE1, LARS2, LATS2, LCLAT1,
LDHD, LGALS2, LGALS3, LHFPL2, LIMK1, LITAF, LMNA, LMO4, LMO7, LONRF3, LPAR5, LPCAT4, LPGAT1, LPIN1, LRFN4, LRRC26, LRRC56, LRRC58, LRRC8E, LRRFIP1, LRRTM2, LRTOMT, LUZP1, LY6D, LYNX1,
LYNX1-SLURP2, MACF1, MAFF, MAFK, MAMLD1, MAN2B2, MANSC1, MAP4K2, MAP6, MAPK11, MAPRE3, MARK4, MAST3, MATK, MATN2, MBOAT1, MBP, MCAM, MDFI, MED13, METRNL, MGAT4C, MICOS10-NBL1, MIDN, MINDY3,
MLEC, MMP14, MMP24, MMP7, MORN2, MOSPD2, MPC2, MPZL1, MPZL3, MRAS, MRC1, MROH2A, MRPL34, MS4A10, MSLN, MSRA, MTAP, MTERF2, MTHFD2, MTHFR, MTMR10, MTX3, MUCL3, MVP, MX1,
MX2, MXD1, MYADM, MYCBPAP, MYCN, MYH14, MYH9, MYL6B, MYO15B, MYO1C, MYO1E, MYO1H, MYOF, NAB1, NAPEPLD, NBEA, NBL1, NCEH1, NCOA3, NDST1, NECTIN2, NEDD4L, NEIL3, NEK8, NETO2,
NEU1, NFIL3, NFKB2, NIBAN1, NID1, NIPAL1, NIT2, NKX6-3, NLRC4, NME3, NMRAL1, NNT, NOCT, NOS2, NPC1L1, NPFF, NPNT, NR1D2, NR3C2, NR4A1, NRGN, NRIP3, NSF, NT5C2, NT5E,
NUDT12, NUDT17, NXNL2, NXPE3, OAS2, OAS3, OASL, OCM, OCM2, OMP, OSBPL3, OSBPL5, OSGEPL1, OTUD1, OTUD7B, P2RX2, P2RY2, P2RY6, PACSIN2, PACSIN3, PAG1, PAK2, PAK6, PALLD, PALM2AKAP2,
PAM, PAQR8, PARD6B, PARM1, PARP12, PARVA, PATJ, PBX4, PCMTD2, PCOLCE, PCP2, PCSK1, PCSK6, PCYT1A, PDE3A, PDGFB, PDLIM2, PDLIM7, PDP1, PDZK1, PDZK1IP1, PDZK1P1, PEAR1, PEX1, PFKFB3,
PGAM2, PGAP1, PGAP2, PGBD1, PGBD2, PHF19, PHLDA1, PHLDA2, PHLDB1, PHLDB2, PHLDB3, PHLPP2, PIAS3, PIEZO1, PIK3CB, PIK3R1, PIM1, PIM3, PIP5K1A, PKIG, PKP3, PKP4, PLA2G15, PLAT, PLAU,
PLAUR, PLCD1, PLCD3, PLCXD2, PLD2, PLEC, PLEKHF1, PLEKHF2, PLEKHG2, PLEKHG3, PLEKHH3, PLK2, PLXNA1, PMAIP1, PMEL, PMEPA1, PMP22, PNKD, PODXL, POLD4, POLG2, PORCN, PPARG, PPFIBP1, PPFIBP2,
PPL, PPP1R12A, PPP1R13L, PPP1R15A, PPP1R2, PPP1R2B, PPP1R2P1, PPP1R9A, PPT1, PREPL, PRKAG2, PRKCD, PRKCE, PRKCI, PRKX, PRKY, PRMT2, PRND, PRPS2, PRR13, PRRG4, PRSS23, PRSS41, PSAT1, PSCA,
PSMB10, PTAR1, PTER, PTGR1, PTPN12, PTPN14, PTPN21, PTPN23, PTPN9, PTPRD, PTPRJ, PTPRR, PTPRT, PTRH1, PVR, PWWP2B, PXMP2, PYCR1, PYGL, RAB23, RAB31, RAB8B, RABGAP1L, RABGEF1, RAC3,
RAD54B, RAI14, RAP2B, RAPGEF2, RAPH1, RASGEF1B, RASGRF2, RASGRP4, RASL11A, RASL11B, RASSF1, RASSF8, RBMS1, RBPMS, RCBTB1, RCCD1, RDH10, RDM1, REEP6, RFLNB, RGS13, RHBDD1, RHBDF1, RHOB, RHOD,
RHOF, RHOV, RHPN2, RHPN2P1, RIGI, RIN1, RIN3, RIPK3, RIPOR1, RMDN2, RND1, RNF13, RNF167, RNF19A, RNF208, RNF213, RNF39, RNF43, RNH1, ROPN1L, RPA3, RPS18, RPS28, RRAD, RRAS,
RRAS2, RSAD1, RSAD2, RTP4, RUNX1, RUSC2, RXRA, RYK, S100A10, S100A11, S100A14, S100A16, S100A4, S100A6, S1PR2, SACK1H, SAMD9L, SASH1, SAT1, SAXO6, SBNO2, SCAMP1, SCD, SCG2, SCNN1A,
SCRN2, SDC2, SDCBP2, SDHD, SDSL, SEMA3B, SEMA3C, SEMA4G, SEMA6A, SERPINB5, SERPINB9, SERTAD1, SERTAD4, SESN3, SEZ6L2, SFN, SFXN3, SGCB, SGK2, SGTB, SH2D7, SH3BGRL, SH3BP4, SH3BP5, SH3PXD2A,
SH3RF2, SH3TC1, SH3TC2, SHB, SHMT1, SIGLEC14, SIGLEC5, SIK3, SLAMF9, SLC10A2, SLC12A4, SLC12A7, SLC16A13, SLC16A6, SLC22A23, SLC22A4, SLC23A3, SLC25A24, SLC25A33, SLC25A36, SLC25A4, SLC25A43, SLC25A44, SLC25A48, SLC26A11,
SLC27A4, SLC30A1, SLC31A2, SLC35A3, SLC35E4, SLC35G1, SLC39A13, SLC40A1, SLC44A2, SLC44A4, SLC45A3, SLC4A11, SLC5A5, SLC5A6, SLC6A14, SLC7A11, SLC7A3, SLC7A4, SLC7A5, SLC7A9, SLC9A2, SLC9A4, SLC9A5, SLCO2A1, SLX1A,
SLX1B, SMAD7, SMPDL3A, SMTNL2, SMURF1, SNAI3, SNAP47, SNTA1, SNX20, SOAT1, SOCS5, SORBS2, SPACA6, SPIB, SPIRE1, SPON1, SPRR1A, SPRR2A, SPRR2B, SPRR2D, SPRR2E, SPRR2F, SPRR2G, SPSB2, SQSTM1,
SSH1, ST3GAL1, ST3GAL6, ST6GALNAC4, STAP2, STBD1, STC2, STEAP1, STEAP1B, STEAP2, STK10, STK32C, STMN1, STN1, STON1, STON1-GTF2A1L, STRN3, STX11, STX17, STX1A, SULT1C2, SUOX, SUPT3H, SUSD1, SUSD2,
SYCP3, SYDE1, SYDE2, SYNPO2L, SYT12, SYT16, SYT8, SYTL5, TACC2, TADA3, TAGLN2, TAMALIN, TANC1, TAX1BP3, TBC1D14, TBC1D2, TBC1D4, TBX3, TCAF2, TCAF2C, TCEAL7, TCF4, TCF7, TCHH, TEAD1,
TEAD4, TEC, TENT5B, TFRC, TGFBR2, TGM1, THBS1, THNSL1, TIAM1, TIMP2, TINAGL1, TIPARP, TIPE1, TJP1, TLE6, TLN1, TLN2, TLNRD1, TM4SF1, TM4SF4, TMC7, TMEM125, TMEM140, TMEM163, TMEM237,
TMEM42, TMEM43, TMEM62, TMEM89, TMEM97, TMSB10, TMSB4X, TMTC2, TNFAIP1, TNFAIP3, TNFRSF10A, TNFRSF10B, TNFRSF10C, TNFRSF10D, TNFRSF11A, TNFRSF12A, TNFRSF19, TNFRSF21, TNK2, TOMM40L, TOMT, TOR1AIP1, TOX3, TPM1, TPM2,
TPM3, TPM4, TPPP, TPST2, TRAF4, TRAK1, TREX2, TRIB1, TRIB3, TRIM15, TRIM16, TRIM16L, TRIM2, TRIM40, TRIM46, TRIP6, TRMT10A, TRPM5, TRPM6, TSC22D2, TSLIG3C, TSPAN4, TSPAN6, TSPAN9, TSPYL2,
TTC22, TTC23, TTC39A, TTLL1, TTLL7, TUBB2A, TUFT1, TULP2, TXNDC5, TYMP, UAP1L1, UBASH3B, UBE3D, UBTD2, ULK1, UNC13D, UNC5B, UPB1, UPK1B, UPP1, UQCR11, UQCRH, UQCRHL, UROD, USP18,
USP41P, USP46, USP49, UXT, VANGL1, VDAC2, VEZT, VGLL3, VNN1, VOPP1, VPS13D, VSTM2L, VTI1B, WBP1, WDR47, WEE1, WFDC2, WIPI1, WLS, WNT7A, WSB2, WTIP, WWC1, WWC2, WWTR1,
XAF1, XK, XKR9, XPNPEP2, YAP1, YIPF1, ZBP1, ZBTB37, ZBTB38, ZCCHC10, ZFAND1, ZFAND2A, ZFP37, ZFP57, ZMYND15, ZNF394, ZSCAN20

Study: PMC9279158
